Organism: Schizosaccharomyces pombe
Source: PomBase single-locus phenotype annotations

Genes whose perturbation gives this phenotype (13):
- rhp23 (UV excision repair protein rhp23): rhp23delta (deletion, cell growth assay) PMID:37160462
- eso1 (mitotic cohesin N-acetyltransferase/DNA polymerase eta Eso1 fusion protein): eso1-deltaC16 (partial_amino_acid_deletion, Not assayed or wild type, cell growth assay) PMID:10779336
- hhf2 (histone H4 h4.2): hhf2-KR (amino_acid_mutation, Not assayed or wild type, cell growth assay) PMID:30992049
- mdb1 (BRCT domain protein Mdb1): mdb1+ (wild_type, Overexpression, cell growth assay) PMID:24806815
- rad2 (FEN-1 endonuclease Rad2): rad2::ura4+ (disruption, cell growth assay) PMID:9092661
- rad52 (DNA recombination mediator Rad52 (previously Rad22)): rad52delta (deletion, cell growth assay) PMID:11104907
- eaf1 (RNA polymerase II transcription elongation factor Eaf1): eaf1delta (deletion, cell growth assay) PMID:29032152
- epe1 (Jmjc domain-containing protein Epe1): epe1delta (deletion, cell growth assay) PMID:33533152
- rpb9 (DNA-directed RNA polymerase II core subunit Rpb9): rpb9-75-113 (partial_amino_acid_deletion, Not assayed or wild type, cell growth assay) PMID:33775921; rpb9-1-32 (partial_amino_acid_deletion, Not assayed or wild type, cell growth assay) PMID:33775921; rpb9delta (deletion, cell growth assay) PMID:33775921; 1 more
- uve1 (endonuclease Uve1): uvde::LEU2+ (disruption, cell growth assay) PMID:9092661
- ell1 (RNA polymerase II transcription elongation factor Ell1): ell1-354-465 (partial_amino_acid_deletion, Not assayed or wild type, cell growth assay) PMID:29043956; ell1-1-465 (partial_amino_acid_deletion, Not assayed or wild type, cell growth assay) PMID:29043956; ell1delta (deletion, cell growth assay) PMID:33533152; 3 more
- rad54 (DNA repair protein): rad54-KR (amino_acid_mutation, Not assayed or wild type, cell growth assay) PMID:27697832; rad54delta (deletion, cell growth assay) PMID:27697832; rad54-KA (amino_acid_mutation, Not assayed or wild type, cell growth assay) PMID:27697832
- rad13 (DNA repair nuclease Rad13): rad13::ura4+ (disruption, cell growth assay) PMID:9092661

Further genes annotated to more specific terms (216):
aah3, abp2, alm1, alp13, apc14, arp8, arz1, ash2, bdf2, bir1, bot1, brc1, cbp1, cch1, cdc13, cdc20, cdk9, cdr2, cds1, chk1, clr6, cnd2, cnd3, crb2, crm1,
csk1, csn1, csn2, ctp1, cul3, cut14, cut2, cut8, dad5, dbl1, dbl2, dcd1, ddb1, dep1, drp1, dss1, elf1, eme1, ers1, est1, exo1, exo5, fbp1, fml1, gad8,
gcn2, gcn5, gld1, gpd1, hba1, hem13, hhp2, hob1, hos2, hpz1, hrp3, hrq1, hsk1, hst4, htb1, hus1, hus5, ibp1, iec1, ies2, ies6, imp1, int6, irs4, kgd1,
mad1, man1, mcl1, mcm6, meu1, mgr2, mis4, mlo3, mmd1, mms1, mms2, moc3, moe1, mrc1, mre11, msh6, mst1, mtg1, mug33, mus7, mus81, myo1, nbs1, ncRNA.1343, nrl1,
nse1, nse2, nse3, nse4, nse5, nse6, nup132, pab1, pap1, pcn1, pdp1, pds5, pek1, pfl8, php5, pht1, pin1, pmr1, pmt3, pob3, pof3, pol1, ppc1, ppr6, prw1,
psm1, psm3, pst1, pst2, pyp1, rad1, rad15, rad16, rad17, rad21, rad24, rad25, rad26, rad3, rad31, rad4, rad50, rad51, rad55, rad57, rad60, rad8, rad9, rdl2, reb1,
red5, rep2, rev1, rev3, rfc3, rhn1, rhp14, rhp18, rhp41, rhp6, rhp7, ria1, rpl3202, rps1502, rps2401, rps2402, rqh1, sck2, sec65, sen1, set3, set9, sfh1, sfr1, shd1,
shf1, sin1, slx8, smc5, smc6, SPOM_SPAC10F6.14C, SPOM_SPAC27E2.03C, SPOM_SPAC4H3.04C, SPOM_SPBC2A9.02, SPOM_SPBC409.08, SPOM_SPCC1494.08C, spt20, spt8, srs2, ssb1, ssb3, ste20, sty1, swi1, swi10, swi3, swi5, tco89, tel2, tfs1,
tif308, tif310, tor1, tpp1, trk1, trr1, trt1, tsr2, ubc13, ulp1, ulp2, uvi15, vps4, wdr70, wee1, wis1

Phenotype: sensitive to UV
A cell phenotype in which cells show increased sensitivity to ultraviolet light.
Identifier: FYPO:0002550
Synonyms: decreased cell population growth during cellular response to UV; decreased growth during cellular response to UV; hypersensitive to UV; increased sensitivity to UV irradiation; sensitive to ultraviolet light
Parent terms: is a sensitive to stress
Child terms with annotated genes: sensitive to UV during vegetative growth (222); sensitive to UV during G0 (1)
